# deNEDDylase activity

Organism: Xenopus laevis
Source: Gene Ontology annotations
Aspect: molecular function
Evidence codes: IEA electronic annotation

An isopeptidase activity that cleaves NEDD8 from a target protein to which it is conjugated.

Genes annotated directly (2):
- senp8.S (SUMO peptidase family member, NEDD8 specific S homeolog): enables, IEA
- senp8.L (SUMO peptidase family member, NEDD8 specific L homeolog): enables, IEA

Identifier: GO:0019784
Synonyms: NEDD8-specific protease activity
Parent terms: is a ubiquitin-like protein peptidase activity
